# GOBP_POSITIVE_REGULATION_OF_LEUKOCYTE_ADHESION_TO_VASCULAR_ENDOTHELIAL_CELL

Organism: Homo sapiens
Source: MSigDB 2026.2.Hs, GO biological process

positive regulation of leukocyte adhesion to vascular endothelial cell

Members (25):
- ALOX5 (arachidonate 5-lipoxygenase)
- CHST2 (carbohydrate sulfotransferase 2)
- CHST4 (carbohydrate sulfotransferase 4)
- EFNB2 (ephrin B2)
- ELANE (elastase, neutrophil expressed)
- EPHA4 (EPH receptor A4)
- ETS1 (ETS proto-oncogene 1, transcription factor)
- FUT4 (fucosyltransferase 4)
- FUT7 (fucosyltransferase 7)
- GCNT1 (glucosaminyl (N-acetyl) transferase 1)
- IL6 (interleukin 6)
- IRAK1 (interleukin 1 receptor associated kinase 1)
- ITGA4 (integrin subunit alpha 4)
- ITGB2 (integrin subunit beta 2)
- MDK (midkine)
- MIR21 (microRNA 21)
- MIR92A1 (microRNA 92a-1)
- NFAT5 (nuclear factor of activated T cells 5)
- RELA (RELA proto-oncogene, NF-kB subunit)
- RHOA (ras homolog family member A)
- SELE (selectin E)
- SELP (selectin P)
- ST3GAL4 (ST3 beta-galactoside alpha-2,3-sialyltransferase 4)
- TNF (tumor necrosis factor)
- TRAF6 (TNF receptor associated factor 6)

Exact source: GO:1904996
